Set: antigen processing and presentation of endogenous peptide antigen via mhc class ib
Species: Homo sapiens
Database: Harmonizome dataset GO Biological Process Annotations
Description: The process in which an antigen-presenting cell expresses a peptide antigen of endogenous origin on its cell surface in association with an MHC class Ib protein complex. The peptide is typically a fragment of a larger endogenous protein which has been degraded within the cell. Class Ib here refers to non-classical class I molecules, such as those of the HLA-E gene family. (Gene Ontology, GO_0002476)
Link: http://amigo.geneontology.org/amigo/term/GO:0002476
Set type: biological process
Association: gene-biological process associations from curated gene annotations
Measurement: association by literature curation

Genes (3):
TAP2, ABCB5, HLA-E
